Relations of Homo sapiens PFKFB3 in MSigDB transcription factor motif sets, through Pathway Commons

PFKFB3 has its expression controlled by FOXO4; GTF3A; JUN; LEF1; MEIS1; MYC; MYCN; PAX2; SP1; SP3.